# bronchiole morphogenesis

Organism: Rattus norvegicus
Source: Gene Ontology annotations
Aspect: biological process
Evidence codes: ISO sequence orthology

The process in which a bronchiole is generated and organized. A bronchiole is the first airway branch that no longer contains cartilage; it is a branch of the bronchi.

Genes annotated directly (1):
- Fgf10 (fibroblast growth factor 10): acts upstream of or within, ISO

Identifier: GO:0060436
Parent terms: is a tube morphogenesis; part of bronchiole development
